Organism: Homo sapiens
Source: Gene Ontology annotations
Aspect: molecular function
Evidence codes: IDA direct assay

Genes annotated directly (1):
- BRD4 (bromodomain containing 4): enables, IDA PMID:29379197

GO term: histone H4K8ac reader activity
A histone reader that recognizes a histone H4 acetylated at lysine 8.
Identifier: GO:0140055
Parent terms: is a histone H4 reader activity
